microRNA set: chr7 44051766 44110912
Species: Homo sapiens
Database: miEAA, miRBase Cluster precursor

microRNAs (3):
hsa-mir-4649 hsa-mir-6837 hsa-mir-6838
